# positive regulation of T-helper 1 cell cytokine production

Organism: Homo sapiens
Source: Gene Ontology annotations
Aspect: biological process
Evidence codes: IDA direct assay; IEA electronic annotation; ISS sequence or structural similarity

Any process that activates or increases the frequency, rate or extent of T-helper 1 cell cytokine production.

Genes annotated directly (8):
- ARID5A (AT-rich interaction domain 5A): involved in, IEA
- IL18 (interleukin 18): involved in, IDA PMID:10653850
- IL18R1 (interleukin 18 receptor 1): involved in, IDA PMID:10653850
- IL1B (interleukin 1 beta): involved in, IDA PMID:10653850
- IL1R1 (interleukin 1 receptor type 1): involved in, IDA PMID:10653850
- SLAMF1 (signaling lymphocytic activation molecule family member 1): involved in, IEA
- TBX21 (T-box transcription factor 21): involved in, ISS; IEA
- XCL1 (X-C motif chemokine ligand 1): involved in, ISS

Identifier: GO:2000556
Synonyms: positive regulation of Th1 cell cytokine production
Parent terms: is a positive regulation of T cell cytokine production; is a positive regulation of T-helper 1 type immune response; is a regulation of T-helper 1 cell cytokine production
Regulates: positively regulates T-helper 1 cell cytokine production
